# hemidesmosome

Organism: Homo sapiens
Source: miEAA, miRPathDB GO Cellular component mature

microRNAs (1):
hsa-miR-127-5p
